# PD227684

Organism: Homo sapiens
Source: Probes & Drugs

Targets (7):
- KMT2A (lysine methyltransferase 2A): biochemical pActivity 4.65
- FFP: biochemical pActivity 5.45
- MEN1 (menin 1): biochemical pActivity 4.65
- FBXO3 (F-box protein 3): biochemical pActivity 4.9
- RORC (RAR related orphan receptor C): biochemical pActivity 4.75
- RAB9A (RAB9A, member RAS oncogene family): biochemical pActivity 5.35
- NPC1 (NPC intracellular cholesterol transporter 1): biochemical pActivity 5.5
